Organism: Macaca mulatta
Source: Gene Ontology annotations
Aspect: cellular component
Evidence codes: IEA electronic annotation

Genes annotated directly: part of, IEA (4):
- VTN (vitronectin)
- CTSB (cathepsin B)
- SERPINE1 (serpin family E member 1)
- CSTA (cystatin A)

Further genes annotated to more specific terms (5):
SERPINB6, PLAT, MMP2, PLAU, XIAP

GO term: peptidase inhibitor complex
A protein complex which is capable of peptidase inhibitor activity.
Identifier: GO:1904090
Parent terms: is a protein-containing complex
Child terms with annotated genes: protease inhibitor complex (6)
